Set: 17284363-Table3
Species: Homo sapiens
Database: Harmonizome dataset GeneSigDB Published Gene Signatures
Study: PMID:17284363
Link: http://genesigdb.org/genesigdb/signaturedetail.jsp?signatureId=17284363-Table3
Set type: PubMedID
Association: gene-PubMedID associations by PubMedID of publication reporting gene signature
Measurement: association by data aggregation

Genes (55):
CLTRN, RTN1, RUNDC3B, MMP10, CBLN2, QPCT, VCAN, PPEF1, ABCB1, C5AR1, CPA2, AADAC, TFPI2, PDE10A, TESC, JCAD, CTNND2, KRT4, SERPINB11, SUCNR1, ADARB1, LOXL1, ADAM22, NRP1, NR2F1,
DEFB1, GPM6B, PTX3, ANXA8L1, SERPIND1, PLA2G7, SOCS3, SCARA5, NR3C2, GJA5, PAPPA, LRATD2, PCDH7, CXCL5, DIAPH2, SLC25A40, COL6A3, ALDH1A1, SOX5, TSPAN12, SH2D2A, TMEM243, MYRIP, SPOCK1, RBM20,
SLC38A5, MMP1, ENPP2, DOCK4, DMD
